euchromatin
Caenorhabditis elegans, Gene Ontology annotations

A dispersed and relatively uncompacted form of chromatin that is in a transcription-competent conformation.

Identifier: GO:0000791
Synonyms: transcriptionally active chromatin
Parent terms: is a chromatin
Aspect: cellular component
Evidence codes: IDA direct assay

Genes annotated directly (6):
- ama-1 (DNA-directed RNA polymerase II subunit RPB1): located in, IDA PMID:27541139
- sig-7 (Peptidyl-prolyl cis-trans isomerase sig-7): located in, IDA PMID:27541139
- cdk-12 (Cyclin-dependent kinase 12): is active in, IDA PMID:23903194
- cdk-9 (putative cyclin-dependent kinase 9): is active in, IDA PMID:23903194
- spt-5 (Transcription elongation factor SPT5): is active in, IDA PMID:23903194
- mrg-1 (Mortality factor related protein 1): located in, IDA PMID:31118512
